PMC10351128-12943 2023 1816 MOESM1 ESM.pdf-7-MAPK9 MAPK9
Homo sapiens, Enrichr library Rummagene kinases

Study: PMC10351128
Set type: gene sets mined from supplementary tables of open-access papers
Resource: https://rummagene.com/

Genes (43):
- MFNG (MFNG O-fucosylpeptide 3-beta-N-acetylglucosaminyltransferase)
- MRPL19 (mitochondrial ribosomal protein L19)
- NF1 (neurofibromin 1)
- ERCC2 (ERCC excision repair 2, TFIIH core complex helicase subunit)
- EGR2 (early growth response 2)
- ANKRD28 (ankyrin repeat domain 28)
- RAF1 (Raf-1 proto-oncogene, serine/threonine kinase)
- NSD3 (nuclear receptor binding SET domain protein 3)
- RAC1 (Rac family small GTPase 1)
- NLRC5 (NLR family CARD domain containing 5)
- PEBP1 (phosphatidylethanolamine binding protein 1)
- CCR5 (C-C motif chemokine receptor 5)
- UBA7 (ubiquitin like modifier activating enzyme 7)
- CD86 (CD86 molecule)
- BST2 (bone marrow stromal cell antigen 2)
- CXCR4 (C-X-C motif chemokine receptor 4)
- HDAC2 (histone deacetylase 2)
- NDUFA12 (NADH:ubiquinone oxidoreductase subunit A12)
- PTPN11 (protein tyrosine phosphatase non-receptor type 11)
- MSH2 (mutS homolog 2)
- CD47 (CD47 molecule)
- LDHB (lactate dehydrogenase B)
- BCL2 (BCL2 apoptosis regulator)
- TRAF2 (TNF receptor associated factor 2)
- B2M (beta-2-microglobulin)
- SRSF2 (serine and arginine rich splicing factor 2)
- IL18 (interleukin 18)
- COL1A1 (collagen type I alpha 1 chain)
- SFN (stratifin)
- CDH1 (cadherin 1)
- AKAP1 (A-kinase anchoring protein 1)
- NPM1 (nucleophosmin 1)
- SMC3 (structural maintenance of chromosomes 3)
- BRD3 (bromodomain containing 3)
- MEN1 (menin 1)
- CD83 (CD83 molecule)
- ACY1 (aminoacylase 1)
- PSMB2 (proteasome 20S subunit beta 2)
- GNA11 (G protein subunit alpha 11)
- MAP3K1 (mitogen-activated protein kinase kinase kinase 1)
- GNG12 (G protein subunit gamma 12)
- IL1RAP (interleukin 1 receptor accessory protein)
- CDC25B (cell division cycle 25B)
